Set: L-733,060
Species: Homo sapiens
Database: Harmonizome dataset DGIdb Drug Targets 2026
Link: https://dgidb.org/results?searchType=drug&searchTerms=L-733,060
Set type: drug
Association: protein-drug associations by data aggregation and curation
Measurement: association by data aggregation

Genes (7):
TACR1, TSHR, KCNH2, CYP2C9, TP53, CYP2C19, CYP2D6
